Organism: Homo sapiens
Source: Harmonizome dataset ENCODE Transcription Factor Binding Site Profiles
Set type: transcription factor binding site profile
Association: gene-transcription factor binding site profile associations by binding of transcription factor near transcription start site of gene in cell line
Measurement: transcription factor DNA-binding by ChIP-seq

Genes (2163):
COL19A1, CFAP52, ATP10D, ACVR1C, CDC20, COL5A3, COQ10B, AIMP2, CRAT, AVPI1, ARSK, BET1L, CRYBB2P1, AKR1B15, HROB, C1orf74, PGCKA1, ADSS1, AP5M1, CRADD, ASAH2B, CD38, CTBP2, ANKRD44, BCOR,
AADAT, ADIPOR1, ANKRD33B, CC2D1B, CD44, CDV3, CHDH, CPNE4, C3orf49, ADAMTS9, SPMIP4, ATP10A, AZIN1, ABTB3, ARG2, AMFR, AK3, ATG16L2, CHCT1, CPA4, CERCAM, AEN, CAMKK2, CDA, BPIFA2,
C10orf62, AJM1, CATSPERG, ATG4C, ANLN, CHURC1, ARSI, CEP120, CDKN2A, CD8A, CIAPIN1, AANAT, BLID, AHSA1, CLPX, ADM, ALG11, AP2A1, CPSF1, CORO1C, CPA1, CCDC73, APC2, AP1S3, CLU,
ANKH, AHCY, CCDC39, CECR2, CHD8, CCDC102B, BAG2, ACYP2, C8G, C1QTNF2, POLR1G, BKGD, ARMC10, ATF7IP, CDC123, C21orf91, ARL6IP6, AGO1, CLDN6, APOF, CPNE3, CCDC117, CHD1L, CARHSP1, COQ2,
CCT5, ADIRF, ACAT1, CNIH4, COMMD5, CENPA, ARMCX4, CHRND, CCDC71L, ADCY6, CDH11, ARHGAP19, BCL2L12, CSRP2, ADAM1A, ARPIN-AP3S2, CCDC59, CPT2, CHCHD4, MEIOC, INTS13, CCNB1IP1, C11orf91, COL11A1, C12orf57,
COL8A1, MIR646HG, ARL3, AGTRAP, ABHD5, CENPS, ARAP3, CASD1, CSNK1E, COG3, AGTR1, ALPK3, CCDC28B, COPS8, LINC02902, BMP1, ALPL, ATP5F1E, AMDHD1, CARS1, ARRDC4, COQ8B, CRYZ, ANGPT1, B4GALT4,
ALG10B, MAIP1, CD276, ADCY1, BASP1, AMD1, TLE5, ABLIM3, CDKN1A, BICDL2, AMIGO2, CNIH1, CENPN, BFAR, BBS5, CAMTA1, CALHM3, CFAP77, CIROZ, KNL1, CDK5RAP1, ADAMTS15, ABI2, CD22, CCDC184,
BDNF-AS, CALR, CCDC80, ARHGEF1, ABCB7, AJAP1, CITED4, CPED1, ALKBH1, CHST1, ARF4, COL9A1, APLN, FAM194C, ACOX3, ALDOC, BCL2L1, ARHGAP19-SLIT1, ARHGEF40, ADGRL2, C2CD2, CDC42EP3, AKAP5, ASTL, CAV3,
ADAMTS3, ATOH7, A4GALT, CEP76, CMYA5, ARRDC2, CRLS1, CDYL2, ASB8, CCT6A3P, BIN1, ARHGAP29, CEMP1, CCNT1, ALG1L1P, CSDE1, CHSY1, CFAP43, ACSS1, ATPAF2, ANXA4, CMSS1, FAM241B, ASAH1, ADAMTS8,
C11orf24, BGN, ACTRT2, CCNC, CLMB, HDHD5, CENPB, METTL26, CHCHD10, CDC20B, SPOUT1, ACTR3B, C1orf54, CAST, ATP5PB, CCBE1, CSNK1A1, ACER2, CALHM2, CFAP210, CDIN1, ADCK1, MYG1, CEACAM5, B3GALT5-AS1,
B3GAT2, BACE1, ALG13, CABCOCO1, BCS1L, BLOC1S4, CNOT6L, CCR5, CSNK1G3, COQ6, AK9, CGB2, CCNB2, CDKN2C, CDK2AP1, ABCD1, ABCA11P, CDADC1, CFAP299, CRELD2, ABHD14A, ALOXE3, B4GALT7, ASB6, TMEM273,
CALCOCO2, CD274, CHML, ANAPC4, ACOX1, CLCF1, ADGRE2, CAHM, ALOX12P2, ADAM30, BHLHE41, BLOC1S1, AGMAT, CRAMP1, B4GALT5, AUP1, CNOT6, ZNF22-AS1, CBX3P2, GATD3, CCDC25, ANKRD52, COG8, AP4B1, C14orf119,
ANXA6, BEAN1, C17orf75, RBIS, CFI, FIMP1, BLVRB, C11orf58, AP3S1, ANO1, COPRS, BEX5, BMP2K, ANKRD18DP, CD4, C7orf25, ANTXR2, ACTL6A, BHMT, CLOCK, CDIP1, BLOC1S5, ATXN7L3, ADCK2, CHD4,
CREB5, CDX1, CCDC9B, APOL1, COMMD2, ACTR3, ALDH7A1, CDH4, BRSK2, BCL7C, SELENOH, CLIP4, CLEC5A, C5orf34, CD99P1, CAMSAP1, ANAPC5, CD248, BDNF, CCDC97, AGAP11, ADRA1D, CCDC177, CDIPT, B3GNT7,
ABHD14A-ACY1, CAPZA2, CCDC28A, AGK, COL6A5, ARMCX1, C19orf53, APOBEC3C, CD302, ATF7, CSPP1, ARHGEF26, ARPC4-TTLL3, C19orf25, BCRP2, AVIL, CPEB2, AFG3L1P, CCDC34, AFG3L2, BRAF, BPNT1, ATXN7L3B, CASQ2, ATP5PO,
CD82, CFAP46, CARINH, ABCB6, CDH13, ASF1A, CCDC15, ANXA2R, CHSY3, ANKRD9, ATR, ATP13A2, ACACA, ARL6IP1, ASCL1, CNNM3, ALG3, ANTXR1, CAMK4, CDC42EP1, ATF1, C3orf52, ADPGK, COG4, AIFM2,
BTBD18, CORIN, ARVCF, CENPL, CAMK1, CHPF2, BEND3, SLIRP-OT1, CFAP90, BYSL, C8orf44-SGK3, TMEM121B, ACOT13, ADCY2, CHLSN, CCDC83, CACYBP, BTBD9, CHUK, CDK14, ARL6, CAPN10, AARSD1, ACP1, CHMP6,
BIN3, AP3M2, ANGPTL4, BTG1, CFAP20, ANKMY2, CCDC54, CCZ1B, AGBL1, ADAMTS6, CDCA4, CEBPD, CLDN2, AP3S2, BRF2, CNOT3, CHRNA1, ACP6, BANK1, LINC01621, CREB1, TMEM266, ARPP19, CDS2, POPDC1,
ADRM1, CPSF7, COA5, CAPG, CRELD1, COA4, CD1B, CKB, CCDC178, ALYREF, CRIP3, AMER2, ARMC7, AIMP1, CENPU, ANP32E, MIR9-1HG, C21orf91-OT1, ANKRD36, C20orf141, CPSF6, CRK, AOC2, CACNA1S, ANKRD10,
AAAS, MAPDA, C21orf58, CFD, BOLL, CFL1, BRI3, CHN1, CMTM2, ATF4, BICDL3P, ATP2A1, ABCC12, ANO6, C8orf58, CBR4, ANKLE1, CHD5, ARPC5L, AMOTL2, AP2A2, C16orf95, CEACAM8, CCR10, CCL8,
CT62, CA12, ARL4C, ATF6, CDC7, MISO1, B3GLCT, CDK11A, CFAP68, COX6B2, CCDC42, CREBRF, CCDC142, CLUL1, CIDEB, CACNB3, C20orf96, APPL1, ASB7, AXIN1, BNIP3L, CNOT10, CD80, BCO2, COG7,
ATXN7, AKR7A2, ACSL4, BCLAF1, AKR1C2, COL8A2, ACTR1B, ABCE1, ADPRM, PCOTH, ADGRG3, ARL6IP5, C17orf58, MIX23, CLIP3, ACOT11, ADAM32, API5, ADRB2, COX5A, ARHGAP10, CDK6, CD200R1, TMEM250, ARHGAP22,
AHSG, CORO2B, ACKR3, CREB3L1, CMBL, ATAD2B, BATF2, VMA22, ATP6V0CP3, C9orf50, CLP1, CNNM2, CPEB1, CENPO, CPTP, CCDC89, ATAD2, CCNI2, ADD2, BDP1, CPAP, BBS10, ADNP, C1RL, BAZ1A,
CD24, CPNE2, CENPF, APBA2, CD55, CLTB, UQCC6, AGPAT2, CHD2, ATE1, AHNAK, BSCL2, CHEK2, CFAP410, C1S, ATL1, CCDC107, CISD3, FAM241A, CDHR2, CEP170, BAX, CCNO, CCND1, BAZ2B,
C1orf216, CNPY2, CBLN1, CHPT1, ATCAY, CLSTN2, CEP135, BRD3, ANKRD26, CHRNA10, ACTL10, ARHGEF39, CELSR3, ARFRP1, CSTF2, COA3, CFAP161, C15orf40, LY6S-AS1, CTBP1-DT, ADORA2A-AS1, ANKRD65, CPNE8, ARRB1, ANKRD20A3P,
CCDC159, BRD8, CAMK2A, CENPH, CAMK1G, CETN4P, CDC42BPG, BTBD7, CDCA7L, APAF1, NCBP3, COQ10A, ALKBH6, COL15A1, CLDN1, ABCC5, ASCC2, BPI, C6orf62, BRWD1, ACY1, CPSF3, CHRM1, AK8, CALU,
CSK, C1orf35, MTNAP1, CDKN2B, CITED1, APOO, APOM, ATP5MC3, ASXL2, ANKRD18A, CEP290, ADRA1A, LINC02210, CATSPERT, CRH, COPG1, ARID1A, AP1G2, ABRACL, CRYBB3, CCL1, BCR, BDKRB1, CTBS, ACOT2,
CCDC160, ALDH3B1, CLK2P1, ATP6V0B, BAZ1B, CAPN2, BOLA3-DT, BMAL1, BCL6, CHKB-CPT1B, CAAP1, ATG9A, B3GALT6, ADK, C6orf132, CABIN1, DRC2, ARHGAP5, CDC27, ATP9A, CFAP53, ABCG2, B4GALNT1, CHST7, CPD,
CFAP126, ANKRD13B, CERK, CALD1, ASAP1-IT1, COX19, AGRN, CENPW, CAV1, CASP9, ADARB1, BCL3, C6orf89, CIAO1, REX1BD, BNIP2, CCDC38, CCT3, BHLHE40, ARRDC3, CDO1, CPSF2, AKR7A2P1, ATP8B3, ARPC4,
BLZF1, ARID5A, FYB2, ACR, CELF5, C1GALT1C1, C17orf100, CPEB4, CLASRP, BCAM, CDK2AP2, APOB, COG5, DNAAF9, CSGALNACT2, ANKRD34A, AGA, CCDC50, CDKN2D, COL5A1, APBA3, CASP3, ASIC1, CNOT1, ABI1,
C15orf61, STMP1, CEP85L, CFAP73, CPS1-IT1, ACADVL, CCDC47, ALS2CL, ANKRD40, CLEC4C, ANKRD50, CCT6B, CNPY1, AMDHD2, COQ5, AASDHPPT, ACO1, ADAMTS1, BUD31, ACAD8, BNIP3, CNOT7, ATL3, CCDC85C, CCDC134,
COL16A1, ALG6, CLIP2, COX8A, RTL10, CALR3, ARL15, ADRA2C, ADORA1, CKS1B, COPS3, CLDN11, CMTM6, TSPOAP1, CALB2, CEMIP, ANAPC2, CTBP1, CFAP157, ADAM10, ANKRD29, CDK10, ADAP2, CEP350, BRAT1,
ATXN2L, CRYZL1, C6orf52, ANKRD31, ADAM9, CASKIN2, ATP8A1, CMPK2, ASIP, BOD1L1, ANAPC7, CREM, ABCA3, ANAPC1, CAMK2N1, CNBD2, ODAD3, CGB1, BCL2L10, COA1, B3GNT1, C11orf68, CNGA4, FBXW10B, COPG2,
C11orf52, ADAMTS12, CCDC93, ACOT1, CAMLG, COG6, BRME1, ANKRD33, B3GNT8, AIDA, AGPAT1, ANKMY1, COG2, ADAT3, CASK, EPOP, ACBD5, ARGLU1, ADGRB3, CARD9, ATP6V1F, CBL, CFAP70, CSMD3, ANXA3,
ART4, B3GNT5, ATP1B3, NICOL1, CALM2, ABCF2, CREBZF, CAP2, PIERCE1, AFTPH, ABHD6, ADAM12, ANGPTL2, ACTN3, ATP7A, BTN3A1, LINC02694, ATP5MF-PTCD1, ABCA7, COL7A1, ATP6V1G3, ADAM19, BCAS4, VPS35L, CCDC144A,
ANTXRL, CFAP69, ASMT, CDK20, CD47, ADAMTS7, CLK2, CILP, ARHGAP20, COL13A1, COL4A1, CLDN9, BEND6, C1orf115, BCL11A, CRIP1, ABCC3, BANP, ATP5PF, RUSF1, CFAP97D1, C6orf120, AP4M1, AATF, BCL10,
ARHGEF17, BORCS7, COLEC11, CLPB, CLIC5, CSRP1, C2orf81, MICOS13, SAXO5, CAPN5, ABCC10, YWHAH-AS1, CAPZB, COX6C, CCDC24, CPNE7, ADAMTS4, COL21A1, ADGRF3, CASP7, CCDC85B, AK4, ANKRD16, ADSS2, BRPF1,
B3GNT2, ABCA2, CDC42SE1, TEX55, ABCB8, BRI3BP, ADD1, CNNM1, COMMD7, INTS11, CSF1R, ALDH1B1, AGFG1, ZNG1B, BORCS7-ASMT, CALCOCO1, CISD2, C11orf86, COQ9, AP3B1, DOCK8-AS1, ANXA2, CARF, CDH23, C1QL4,
CACNG2, ATP2C1, MIA2, ADAMTS2, ARFIP2, ABHD15, CBY1, AQP11, COX15, COPS7B, CPEB3, CCDC6, CDC42EP4, ANO9, CDON, CCDC144BP, ATP1A4, CSNK1G2, COX18, CFAP58, SNHG28, ACAP2, CGRRF1, AMN1, DEPP1,
BCL11B, TMEM267, GPAT4, CRX, ABI3BP, ATP6AP2, ARL2BP, COX11, RIOX1, CACFD1, AMIGO3, CELSR1, BPHL, B3GALT4, CADM1, CREB3L2, ADAM15, CSHL1, CCT7, CNNM4, ARAF, ARPC1A, CHRNE, CPE, CARS2,
ARNT, ARHGAP42, CHAC2, ADAT1, BIVM, CCSER2, COA7, CNTLN, BRIX1, ANG, B3GALNT1, C12orf71, ARSB, CREBL2, ANKAR, BCAR3, BRWD3, CSPG4, BBOF1, BTN2A1, CREB3L4, ATAD3A, ATXN10, ATN1, CACTIN,
AMPD3, CRYBG1, COPS4, ALDH6A1, CFAP418, CNKSR2, ARIH1, CCNI, BRMS1, ATM, CERKL, CEP63, BMPER, ATRAID, ANKRD11, CHST15, ANKRD42, AFAP1-AS1, CDC40, B4GALT6, NDUFAF8, CBX4, ATP5F1C, ANKRD6, ATP7B,
CKS2, AFAP1L2, ANKRD63, CSF3, CHCHD6, ANKRD28, BBC3, CLIP1, CLTCL1, CHST11, C7orf33, GON7, CNN3, CCNT2, AGO4, ATP2A2, CBFB, CDC42EP2, CEACAM6, ADAMTS9-AS2, COL4A2, CCDC63, ATXN3, CASKIN1, AQP7,
COL28A1, PRMT2IP, ARSA, ARSJ, ATG7, CNOT8, CCNJ, CIMIP6, ANOS1, CDRT15P3, APOBEC3B, ARF1, CD163L1, COX4I1, ADAM23, CFAP119, ARID5B, AIG1, ANKHD1-EIF4EBP3, CCDC92, COMMD8, ASRGL1, BOLA3, ALG12, COLGALT2,
ABHD8, CHAF1A, COLGALT1, ANGPTL1, BTD, CELF1, SPACDR, CKLF, ACTB, CDC25B, CLUHP3, COL12A1, ATG4A, ALK, COL20A1, CHCHD5, CLDND2, ILRUN, ANKRD22, ALKBH4, ARHGEF3, CABYR, CCL27, BORCS6, ADRA2B,
ALMS1, BRCA2, ANKRD17, CNTN5, CRISPLD1, ATRNL1, CHD9, CCNL1, ACSL3, CPLX4, AAA1, CIART, APEX1, AAMP, CD2BP2, BTBD6, CBY3, TMEM268, ASNSD1, ASAP3, CEACAM18, CA11, C1GALT1, AKT1, CHST12,
APLF, ABHD13, CDC14A, CIRBP, AP3M1, CNTD1, ADAMTS10, CCDC122, CAGE1, BAD, CLSPN, HAPSTR1, BID, CNOT2, LINC02908, XTBD1, CDC37, ALDH1L2, CBS, ANAPC13, LINC02870, BTF3, ASB9P1, CHERP, CA2,
CLTA, COL26A1, C8orf82, ANKRD46, CNPPD1, BTBD1, ANXA7, ASGR1, CSDC2, BARX2, ANKRD20A5P, ATP5MJ, AMACR, CDCA8, ADAMTSL2, GRK3, ATG12, AAR2, CDC73, STUM, ARMCX5, CHKB, ARID4A, CDKN1C, ABR,
COL5A2, C22orf23, BRD4, CISD1, TRMO, BACC1, ADAP1, ALCAM, LTAP1, CACNA2D1, CACNB4, CEACAM1, CHMP1B, BRCA1, BMPR1A, CBX3, ARL8B, AARS1, YJU2, A2ML1, CADPS, CCDC169-SOHLH2, KCNJ5-AS1, CAMSAP3, ALG9,
C2orf66, CEP192, BOP1, CCDC85A, AKAP17A, ATG5, CMAHP, ACHE, BTC, ABTB2, C9orf40, BCL6B, CASC2, C8B, ASCC3, COL1A1, BIRC2, BBLN, ADGRB2, COL6A4P1, BOD1, CFAP45, ANKRD20A4P, LINC02913, ASF1B,
ALDH9A1, ATMIN, BAG5, CFAP61, BRWD1-AS1, ADAMTS19, CEL, CLCC1, ARL14EP, ARHGAP26, CACTIN-AS1, MCUB, ATG2A, CNDP2, CPS1, CTDNEP1, ADGRE5, CLEC3B, CROCCP2, CRABP1, BLOC1S1-RDH5, AFAP1L1, CRYBG2, ANKRD20A2P, ABL2,
ARHGEF6, CAND2, LINC02875, CCDC106, CMC2, ADAT2, S1PR3, CIC, ATXN7L2, ALKBH5, CDC34, CERS5, CENPV, CNST, CLEC12B, CATSPERD, DCPH1, CLDN20, ODAPH, CEP250, ACTL8, CNGB3, CCDC110, CCDC127, ANGPT2,
ADAMTS14, CFAP206, AP4E1, ATP9B, CHMP5, BPTF, CA5B, CLMP, APLP1, COMMD6, MACIR, CPZ, SHLD1, APOBEC1, AR, CECR3, ANKZF1, AUH, CCDC148, ADAMTSL4, CALCRL, CCPG1, COBLL1, CDKN2AIP, AGAP3,
AQP6, B3GNT9, BMP2, CRYL1, POPDC1-AS1, AP3B2, AGO2, ADAR, ADM5, AFF1, ANGPTL5, ABCF3, COL1A2, BLOC1S3, ANXA2P2, ABHD3, ACOT12, BAG1, COIL, AIPL1, CA13, AOX1, CDK17, CST1, ATP11B,
CAMK1D, ALDH16A1, CREB3, BANF1, ARHGEF12, ACSS2, BTG2, AMER1, BACE2, INTS15, CAPSL, ATXN7L1, ARHGAP24, AP1AR, CLPTM1L, CLDN23, CCDC71, C8orf34, ACTA2, COMP, CACNA1C, ADAM17, C19orf44, CEP162, CEP85,
CCS, ACOT7, POU2AF3, ATG101, COX16, BABAM2, ALDH2, CNOT11, BAK1, COCH, AFP, CLCN2, EMSY, CDK5, ATG13, CHM, CC2D2B, VPS50, CEBPA, CDKL1, ARHGAP27, ADH7, C2CD4A, CDCA7, CLASP2,
CHST13, ABHD17C, ACAP3, BCAP29, IL40, CRTC3, APOL2, HDIP1, C1QL3, AGTPBP1, CDX2, C19orf12, ARL9, C12orf42, CA14, CLGN, ATP2B4, CCNJL, CFL1P1, CEP57L1, ABHD18, CHRNA5, BIRC3, ANKRD39, ANKLE2,
ALAD, COQ4, CFDP1, ACTG1, ATP5F1A, C1QL1, ADCY9, ARID2, C8orf48, CDH24, CBLN2, AFAP1, APC, CSNK2A2, ANXA9, DNAAF19, SMIM29, CCDC171, CLN5, BTN2A3P, CST9, AKAP8, ADPRHL1, COMTD1, ARFGAP2,
CCDC116, ATG4B, CASP2, ARL4A, ANP32B, B3GALNT2, CFAP97, ATP5ME, ACTC1, DGLUCY, COLEC12, AKAP8L, CAMKMT, FAAP100, CENATAC, BIRC7, CIMIP5, COX14, CREG2, CPA3, ANXA11, CHRDL2, ZFTA, ATP5F1EP2, CT45A1,
COPE, C22orf46P, CMTM4, ARPC5, CCDC169, CCDC18, APOA1, AJUBA, CEP95, CEND1, CORO2A, C18orf32, BUB1B, C16orf86, CDH2, COL14A1, CADPS2, CPT1C, CRY2, BBIP1, CCDC66, CNPY4, BRCC3, AHCYL1, CCDC88C,
BMERB1, CPNE1, ADAM33, CLEC14A, GRK2, CALCB, CHMP1A, CAPN7, ADGRA2, ARL5B, CRTC1, CD209, C11orf71, ANKK1, ASB1, BAMBI, BCL2L13, CENPBD1P, CNKSR3, CRY1, ACRV1, ARMC5, ACADSB, NOCT, CCNH,
CHRNB1, CDC14B, CCDC150, ANKRD18B, ACAA1, DIPK2A, COX7A2L, C3orf80, ATP6V1G2, CACNB2, CCDC124, C5orf22, BICC1, CEP70, CCP110, CNOT4, C1orf122, CYREN, ATXN2, ASB3, COL23A1, CMIP, CD59, CSNK1G1, MRNIP,
ASCL2, BBS2, ARFIP1, ARCN1, AASS, CLDN4, RTRAF, ACSF2, C12orf56, BCL9L, ATP5MC2, CRACR2A, CFAP95, COLQ, CRIP2, LINC02872, ACAT2, CD83, ARL4D, CLN6, ADCY5, CSTF3, BICD1, CLTC, CDC23,
SNHG32, ABCG8, CHAC1, CATSPER4, CCNK, CDC42SE2, CHURC1-FNTB, APOA5, C2CD3, COXFA4L3, C5orf24, CACNG7, ARL1, ATP6V0D1, CNTFR, CA5BP1, CABLES2, C9orf43, BNC2, CRKL, TRAPPC14, C1orf56, ATXN1, CAD, ALDH3A2,
AGAP1, AXDND1, CDC42BPA, AKTIP, COPZ1, BRK1, ARK2N, ACOT4, CCDC163, ACIN1, CCT2, CCDC149, CDC26, CD164, CCDC68, ODAD1, CLIC4, ARMS2, COPS6, AKT2, WDCP, BCL2L11, BTF3L4, MTRES1, ARHGEF7,
ATP6V0A1, CCDC121, CASP6, ARMCX6, AURKAIP1, CCSAP, CPPED1, ATL2, ATG3, CENPM, BRF1, ATP5F1D, CCT8, CEP97, ARL5C, ABCA1, CHRDL1, ATP6V1A, CPNE5, BMP4, DMAC2L, CIB1, AHCTF1, CNBP, CD68,
BACH2, CSNK2A1, CCDC88A, AGMO, BDH2, CERT1, AGPS, COMMD10, CCL2, CRABP2, BET1, CNTNAP1, ADISSP, APPL2, COL27A1, ACAD11, SPRING1, CCNG2, COPS5, ARHGEF10L, CDCA3, ABHD1, CHP1, COMT, ATP5MF,
AMOTL1, COL6A1, CDAN1, BBS7, COL6A2, NKAPD1, BRPF3, C2orf69, BCAT2, CPN2, ARFGEF2, CEBPZ, APP, ARHGDIA, CHRM2, ACADM, ASH2L, CAPN1, CDKN2B-AS1, AZGP1P1, ARPC3, SPACA9, AQR, CAND1, CHEK1,
BRMS1L, CCNYL1, COTL1, ACRBP, AEBP1, CCDC170, ADGRD1, AK2, BMPR2, CMTR2, BLMH, BTN3A2, C8orf44, AP5S1, CMPK1, ATP6V1B2, BMP8A, APLP2, MOSMO, ANXA1, BST1, C1QC, TRIR, ADGRG6, CIRBP-AS1,
ADH5, C1orf52, INAVA, COX6A1, CHMP2B, ARHGAP9, C1orf198, C1QTNF1, ATP6V0E2, BLM, C2CD2L, CMAS, ANKDD1A, CNIH3, AIRIM, ATP6V0C, CERS1, AMN, ADCY4, CGB7, CD46, ANGEL1, COG1, ANKIB1, ALDH5A1,
CBLN3, ADRB3, CAB39L, AMZ1, BLVRA, ACCS, ADHFE1, CEP44, CHRNA7, ADAMTS17, ARHGAP4, ANAPC10, CENPP, ADRA1B, ATF2, BZW2, AAK1, ARHGEF16, SGF29, BTBD8, ATOX1, CLYBL, ATG16L1, CCL17, MIR1915HG,
CSTPP1, AGBL3, ARHGEF2, CRYBA2, CMKLR1, NAXD, CD160, ASPHD1, B2M, CCL23, ARF5, CT45A6, CCNDBP1, ARL13B, CD63, CCDC175, ACSM1, BTN2A2, ANKRD37, C16orf46, CDK9, CHAMP1, CDKL4, BMP15, CIITA,
C1QBP, BPGM, ANKS6, CFAP276, BEX1, BTBD19, ADPRS, ACVRL1, ANAPC11, ACOX2, CES3, ANKRD53, APBB1, BATF3, AKAP1, ARAP1, CH25H, CEBPE, ANKRD2, CD300LG, GOLM2, CCT6A2P, APRT, CFAP184, CD58,
BNIP1, AVPR1A, CCNA2, CDK11B, BTRC, CCND3, ABCC4, COX20, ARMCX5-GPRASP2, CD6, ATP6V0E1, CDPF1, C4orf46, CDNF, CDC37L1, CLINT1, C2orf42, ACVR2A, CCER1, ANP32A, AFF4, ASAP2, ASL, COPS2, A1BG-AS1,
BIK, CHGB, ANKRD36B, CLSTN1, CRBN, BCAT1, BAZ2A, CATIP, C4orf33, BCL2, BAIAP3, IFT38, AZIN2, CARD16, CRHR2, ACBD4, CCDC90B, BAP1, C7orf57, CHMP2A, CDKN3, CFLAR-AS1, CEP152, CNRIP1, APMAP,
ATP5MG, ALG8, CHST2, ALG2, FMC1, CSRNP1, AUNIP, ATP13A1, ABT1, AHDC1, C18orf54, C14orf132, CDK3, AMT, ADAMTS5, CNTROB, ACLY, AK1, CEP126, ADSL, BCKDHB, ADAMTS16, ARF6, CETN3, CMTM8,
B4GALT1, DMAC2, AIP, ACBD3, CCR1, B3GAT3, CD2AP, AXIN2, CLN3, INSYN1, ALKBH8, CHIC2, ARHGAP21, ARHGEF26-AS1, ARTN, ARPC2, CKAP5, ABCA17P, CKAP4, AGL, ANKRD13C, B3GALT2, ACBD7, CTC1, CDC42BPB,
BRD7, ACBD6, ATG2B, CCM2, AKT1S1, CDR2L, CRIPT, QNG1, CAPN15, ALS2, CLEC16A, ADGRD2, CCZ1, CIMIP2C, ALAS1, ARIH2, BICDL1, COPZ2, ARL2, CDK13, CAB39, AQP3, ABCD4, CPLANE1, AP1S2,
CACHD1, CCNP, CEBPG, C1orf220, CRLF3, AZGP1, SPINDOC, ATP1A1, ODR4, BAIAP2L1, CHMP4A, C12orf43, PRXL2C, LINC03040, C10orf53, ARHGAP6, BICD2, BTG4, COL9A2, BROX, ATP6V1C1, CCDC7, ARF3, LIAT1, CC2D1A,
CASP10, ATP8B2, COLCA1, ALG5, COX7B, CCDC174, ADRA2A, ARMH1, ATOH8, BMF, CCDC40, CCRL2, CEBPB, CBX2, CCDC180, ALG10, AK7, APOE, CBR1, ANKRD34C, CIZ1, CEP55, C3orf18, ASNS, RAB5IF,
COL6A3, ANKRD19P, ARMC9, ARMH4, CD200, BRICD5, CDC16, CCDC43, LINC03042, BAHD1, ADAM8, CARNMT1, BTBD10, ARIH2OS, ATP6V1D, ARHGAP5-AS1, VSIR, ABCG5, AVPR2, ARID1B, BAG3, AZI2, CHRAC1, CAP1, CDK8,
AK5, ADAMTSL5, ABCD3, CARM1, ANKHD1, CASP8, CITED2, CBLB, ADORA2B, ARFGAP1, CCDC144CP, TEDC1, ARL2-SNX15, BECN1, CALM1, C1R, AAMDC, CLEC11A, AGBL5, CRYM, CAMK2D, ACER3, BTBD17, CHST3, CENPC,
ARPIN, HOATZ, BAIAP2, CAMTA2, COASY, CFTR, CIDECP1, ABL1, APBA1, CCNF, ARRB2, CEP57, BCAP31, ADGRA3, CIB2, ABCB10, ATP6V1G1, DRC12, AARS2, BLOC1S5-TXNDC5, ATP1B1, RRM2, BRD1, ALKBH2, COA8,
CLIC6, BLOC1S2, ABHD4, ASIC2, APBB2, ACTR6, CTCF, UQCC4, ASB2, ACO2, IFTAP, C20orf203, CCT4, CHPF, GPAT3, BTG3, BBS4, CMC4, CLCN6, AP5Z1, C1orf50, ACVR1, CDKN2A-AS1, AKAP12, EPCIP-AS1,
ARV1, KYAT1, CRCP, AFMID, CCNE2, ATAD1, ACP2, ACTR1A, ANXA5, CAV2, ABCC11, CEACAM3, CCDC70, ABCA15P, BZW1, CDK5RAP3, C10orf95, KICS2, ANKFY1, ANKRD13D, ACTR8, CES2, ANO3, FSAF1, ALDH1A2,
ARID4B, CD14, C2CD5, C1orf174, CLHC1, TOP6BL, CENPS-CORT, C5orf15, CCDC87, ARRDC1-AS1, CCNL2, CKLF-CMTM1, CEP104, CLCN3, CCDC69, BBS12, ARMC2, ARMC12, C1RL-AS1, ARHGAP12, ARHGEF11, BLOC1S6, CCDC102A, C3orf36, CNEP1R1,
CAPRIN2, BEST4, CMTM3, CNPY3, AIFM3, CFLAR, CBLL1, ABCD2, C9orf72, ABHD14B, PKD1L1-AS1, DNAI7, CES4A

Gene set: CTCF_fibroblast of lung_hg19_1
